tachykinin receptor activity
Caenorhabditis elegans, Gene Ontology annotations

Combining with a tachykinin neuropeptide and transmitting the signal across the membrane by activating an associated G-protein.

Identifier: GO:0004995
Parent terms: is a neuropeptide receptor activity
Aspect: molecular function
Evidence codes: IBA biological aspect of ancestor; IEA electronic annotation

Genes annotated directly (2):
- tkr-1 (putative G-protein coupled receptor tkr-1): enables, IEA; IBA
- tkr-2 (G-protein coupled receptors family 1 profile domain-containing protein): enables, IEA
